# negative regulation of insulin receptor signaling pathway

Organism: Bos taurus
Source: Gene Ontology annotations
Aspect: biological process
Evidence codes: IBA biological aspect of ancestor; IEA electronic annotation; ISS sequence or structural similarity

Any process that stops, prevents, or reduces the frequency, rate or extent of insulin receptor signaling.

Genes annotated directly (4):
- PRKCB (protein kinase C beta): involved in, ISS
- PIP4K2C (phosphatidylinositol-5-phosphate 4-kinase type 2 gamma): involved in, IEA; ISS
- BLVRB (biliverdin reductase B): involved in, ISS; IEA
- GRB14 (growth factor receptor bound protein 14): involved in, IBA

Genes annotated directly: involved in, IEA (14):
- RPS6KB1 (ribosomal protein S6 kinase B1)
- MSTN (myostatin)
- PTPRE (protein tyrosine phosphatase receptor type E)
- CUL7 (cullin 7)
- PIP4K2A (phosphatidylinositol-5-phosphate 4-kinase type 2 alpha)
- UCN2 (urocortin 2)
- PID1 (phosphotyrosine interaction domain containing 1)
- GRB10 (growth factor receptor bound protein 10)
- INPP5K (inositol polyphosphate-5-phosphatase K)
- TRIB3 (tribbles pseudokinase 3)
- PIP4K2B (phosphatidylinositol-5-phosphate 4-kinase type 2 beta)
- KANK1 (KN motif and ankyrin repeat domains 1)
- FBXW8 (F-box and WD repeat domain containing 8)
- PRKCD (protein kinase C delta)

Shown not to apply (1):
- GRB7 (growth factor receptor bound protein 7): involved in, IBA

Identifier: GO:0046627
Synonyms: down regulation of insulin receptor signaling pathway; down-regulation of insulin receptor signaling pathway; downregulation of insulin receptor signaling pathway; negative regulation of insulin receptor signalling pathway
Parent terms: is a negative regulation of signal transduction; is a regulation of insulin receptor signaling pathway; is a negative regulation of cellular response to insulin stimulus
Regulates: negatively regulates insulin receptor signaling pathway
